positive regulation of striated muscle contraction
Homo sapiens, Harmonizome dataset GO Biological Process Annotations 2023

Any process that activates or increases the frequency, rate or extent of striated muscle contraction. (Gene Ontology, GO_0045989)

Link: http://amigo.geneontology.org/amigo/term/GO_0045989
Set type: biological process
Association: gene-biological process associations from curated gene annotations
Measurement: association by literature curation

Genes (7):
- CHGA (chromogranin A)
- KCNQ1 (potassium voltage-gated channel subfamily Q member 1)
- RGS2 (regulator of G protein signaling 2)
- ATP2A1 (ATPase sarcoplasmic/endoplasmic reticulum Ca2+ transporting 1)
- NPPA (natriuretic peptide A)
- ADRA1D (adrenoceptor alpha 1D)
- GSTO1 (glutathione S-transferase omega 1)
